Disease: Meckel syndrome 7
Species: Danio rerio
Database: Alliance of Genome Resources disease annotations
Description: A Meckel syndrome that has material basis in an autosomal recessive mutation of the NPHP3 gene on chromosome 3q22.1.
Identifier: DOID:0070121
Synonyms: Goldston syndrome; Meckel-Gruber syndrome, type 7; Meckel like syndrome; Meckel syndrome, type 7; MKS7; NPHP3-related Meckel-like syndrome
Parent terms: is a Meckel syndrome; is a renal-hepatic-pancreatic dysplasia; is a Dandy Walker Cyst; is a Pancreatic Cyst
Evidence codes: IEA electronic annotation

Associated genes (1):
- nphp3 (nephronophthisis 3): implicated via orthology, IEA based on NPHP3 (Hsa)
